Relations of Homo sapiens VWF in MSigDB transcription factor motif sets, through Pathway Commons

VWF has its expression controlled by FOXO4; GCM1; HAND1; PAX2; RREB1; SOX9; TCF3; VSX1; ZEB1.